GO term: mitochondrial tRNA 5'-end processing
Species: Drosophila melanogaster
Database: Gene Ontology annotations
Description: The process in which the 5' end of a pre-tRNA molecule is converted to that of a mature tRNA in the mitochondrion.
Identifier: GO:0097745
Parent terms: is a mitochondrial RNA 5'-end processing; is a mitochondrial tRNA processing; is a tRNA 5'-end processing
Aspect: biological process
Evidence codes: IBA biological aspect of ancestor; IMP mutant phenotype; NAS non-traceable author statement

Genes annotated directly (3):
- mldr (mulder): involved in, NAS PMID:27131785; IMP (part of mitochondrial polycistronic RNA processing) PMID:34199774; IBA
- rswl (roswell): involved in, NAS PMID:27131785; IMP (part of mitochondrial polycistronic RNA processing) PMID:34199774; IBA
- scu (scully): involved in, NAS PMID:27131785; IMP (part of mitochondrial polycistronic RNA processing) PMID:34199774

Complexes and other annotated entities (1):
- Mitochondrial ribonuclease P complex: involved in, NAS PMID:27131785
